Disease: Adult Solid Neoplasm
Species: Homo sapiens
Database: DisGeNET, all sources
UMLS: C0280099
Class: Neoplastic Process

Score below 0.1, mostly text-mined (163):
VEGFA, CD274, HIF1A, ARR3, CASR, CXADR, PRKAR1A, SPG7, NR1I3, TRIM13, SETD2, CXADRP1, IDH1, ERBB2, AKT1, CEACAM5, ATN1, EGF, MCAM, MMP9, NTRK1, PIK3CD, PIK3CG, STAG1, CHPT1,
DHDDS, MIR21, ADA, ADORA2A, PARP1, AGTR1, ALK, ALOX15, BCL2, BRAF, CASP1, CASP8, CAT, MS4A1, CD44, CD69, CDKN2A, CSF1, CSF3, CSNK2A1, CYLD, DDIT3, DPYD, DUSP7, EGFR,
EIF4E, EPHA3, ERBB3, EZH2, F3, F10, PTK2B, FGF2, FN1, FOLH1, FUS, GABPA, NR3C1, HGF, HLA-DRB1, HSPD1, TNC, IDH2, IFN1@, IFNA8, IL4, TNFRSF9, IL17A, ITGAE, KDR,
KIT, KPNA2, STMN1, LOX, MBL2, MCL1, MEF2D, KMT2A, MMP1, MMP2, MTHFR, NFE2L2, NPM1, NT5E, PRKN, SERPINF1, ABCB1, PIK3CA, PIK3CB, PIM1, PLG, POU5F1, PPARG, LGMN, PTGS2,
PTPRC, ROS1, CXCL12, SHMT1, SRC, STAT3, TAT, TLR1, TP53, TPM3, TYMS, WT1, MLLT10, PPM1D, KLF4, LONP1, ABI1, MSLN, MYL9, PRMT5, HPSE, MLLT11, RASSF1, BRD4, PART1,
PRPF31, NOC2L, ACAD8, DKK3, PDCD4, ICOS, NOX4, HSPA14, KRT20, DLL4, MED18, FBXW7, UNC45A, TMPRSS4, CD248, CD177, VASH2, PDCD1LG2, HAVCR2, MTDH, RBM45, BTBD8, USP17L2, USP17L9P, MIR100,
MIR10B, MIR155, POU5F1P3, POU5F1P4, USP17L24, USP17L25, USP17L26, USP17L27, USP17L28, USP17L29, USP17L30, ALL1, H3P10
